Disease: bacterial vaginosis
Species: Xenopus laevis
Database: Alliance of Genome Resources disease annotations
Description: A vaginitis that is characterized by a grayish vaginal discharge usually of foul odor and the presence of Gardnerella vaginalis.
Identifier: DOID:3385
Synonyms: Bacterial Vaginitides; Bacterial Vaginitis; Bacterial Vaginoses; Nonspecific Vaginitis
Parent terms: is a bacterial infectious disease; is a vaginitis
Evidence codes: IEA electronic annotation

Associated genes (1):
- mbl2.L (mannose binding lectin 2 L homeolog): implicated via orthology, IEA based on MBL2 (Hsa)
